Organism: Homo sapiens
Source: Harmonizome dataset HMDB Metabolites of Enzymes
Set type: metabolite
Association: protein-metabolite associations by manual literature curation
Measurement: association by literature curation

Genes (34):
APOA1, APOA4, APOA5, APOB, APOC3, APOE, CD36, CEL, CES1, CETP, CPT1A, CPT1B, CPT2, DGAT1, DGAT2, LIPA, LIPC, LIPE, LIPF, LIPG, LPL, MGLL, MOGAT1, MOGAT2, MOGAT3,
MTTP, P4HB, PLB1, PNLIP, PNLIPRP1, PNLIPRP2, PNPLA3, PNPLA4, SLC27A1

Set: TG(22:4(7Z,10Z,13Z,16Z)/14:0/18:4(6Z,9Z,12Z,15Z))
Link: http://www.hmdb.ca/metabolites/HMDB54643
